Organism: Homo sapiens
Source: GTRD 20.06 (part 4 of 4)
Method: at least one ChIP-seq meta-cluster of the factor in the promoter, -1000 to +100 bp from the transcription start site

Bound genes, continued:
LITAF, EMG1, CIMAP3, PSD4, ADIPOR2, MAFA, SPRY2, TLL2, ASAH2B, ABT1, KCTD15, GRINA, OSER1-DT, MAST3, TPM4, MAPK13, DBF4, MRPS30, RAD17, ENSG00000261514, ENSG00000234678, DCDC1, CHMP3, ESF1, WHSC1L2P,
ATP6V0D1-DT, VDAC3, SUPT5H, KDELR1, MYLIP, STAMBP, ZC3H10, TNFSF14, AP001269.4, PDXP-DT, NHSL3, SSTR3, OAZ2, SLC31A2, RPS12, MTM1, FNDC1, EFL1, ENSG00000259699, SDCCAG8, ENSG00000249240, DIABLO, TMEM203, RGS9, ENSG00000215838,
ENSG00000275645, CCT4, AC231533.1, C1QTNF1, FUCA1, SDHAF3, AL137802.2, PFKFB2, HADH, ZBTB1, BPGM, RHBDD1, CD101-AS1, VWC2L, WDR83, OLFM1, ABCB9, IGFBPL1, GORASP2, ENSG00000280367, PTGES3, PRR7, ANKRD23, MFF, CCNC,
LINC03011, ASH1L, NPL, ENSG00000250999, ENSG00000275386, LINC02210-CRHR1, ERV3-1, FIRRM, SLC39A11, CASD1, TOMM40L, MAGOHB, DHRS4L2, ENSG00000264404, RBBP5, PRSS27, EIF4G2, YPEL3, KRIT1, ENSG00000260608, SNX30-DT, STAT4-AS1, LIAS, GFI1, ZNF236-DT,
GINS1, TXNRD3, CTNNB1, CARS2, PIGG, ECI2-DT, ENSG00000120341, FLYWCH1, XPO4, ENSG00000283228, ZFPL1, SF3A1, MIR1302-3, UBE2V2, NUCKS1, TXNDC5, ZFR, ICE2, ENSG00000269095, ENSG00000273345, ADRA2C, USP7, ARL6IP4, PHTF2, AP001972.4,
CHSY1, BCL10, KCTD11, TMEM178A, PRPF8, ENSG00000271853, UBE2A, ATP23, PRIM2, SETX, GPX4, EIF5A2, TMEM184B, ICMT-DT, IL5, B3GAT3, AC098934.4, RNASE4, SAMD11, TUSC2, SLC36A1, DIS3L, EXTL2, CENPQ, SCNN1G,
STOML1, TRABD2B, NLK, RREB1, CSNK2A2, MED19, SLC16A3, KCTD5, ENSG00000256030, WASHC4, ENSG00000257303, PHF10, LRCH4, TRMT11, SH3KBP1, POLR1HASP, RBFOX2, PECR, LINC01686, PSMD2, NUDT9, TRAM2-AS1, NKTR, ZNF266, LACTB2,
ASAP1, GOLPH3, SDC1, AHSG, IPO5, MIR3188, PGS1, ENSG00000141858, TMEM35B, ANXA11, UNC13D, RPP30, GTF2E2, ZBTB35, CCDC162P, GBX2, UTP14A, FTSJ3, SART1, TRIM33, ENSG00000236519, ENSG00000274259, NPW, FADD, CEP350,
WSB1, DIP2C, SIAE, LPCAT3, AIG1, UGP2, LINC02210, MPV17, ABCD4, ENSG00000279886, OSGIN1, IMMP2L, MTMR1, ACVR1C, KIF3C, AC004233.2, ENSG00000267852, NSMCE2, DUS4L, AC004771.3, ENSG00000230310, ZBED11, AC001226.1, ADM2, DPH7,
CATSPERG, DRC7, WBP4, ACSS3, DPP9, PDCD7, NUTM2B-AS1, SLC4A7, PAM16, MRPS25, TAF10, MIR3663, DNAJC25, TCFL5, TMEM127, TOB1, EMC3, CROT, DPCD, IRF2BPL, MIDEAS, VMA12, SHFL, EXO5, KLF6,
RNY3P9, PRKAR2A, FRA10AC1, ANKRD42, ERLIN1, CCNG2, B4GALT5, TRAF6, NEK3, SKP1, SULT6B1, ZSCAN16, DENND2B, ZBTB4, PELATON, ENSG00000272662, C11orf68, RBP4, DDX23, BLOC1S6, AC009560.1, TEP1, EXOC8, ADAMTSL5, ETV2,
STIM1, DSE, ZFAND3, APOB, RMRP, SMAD1, XBP1, CTU2, NDFIP1, TPD52L2, FZD6, HID1, CDC123, ZNF254, AC243547.2, ZFTRAF1, RAB17, USPL1, ZNF658, ARG2, AL157400.3, RPS4X, PLOD2, SLC60A2, USP12,
ENSG00000261420, CXXC5, UPF1, CFL2, NDUFA8, DUSP12, SF1, C1D, SEMA6A, KAT6B, TRIM44, METTL9, SYNM, MYNN, C2orf76, TEX261, ENSG00000175170, TBX10, GALK2, DYNLT3, CCDC28A, AL355482.1, HOXA4, OCRL, NIPA2,
NEMP1, SDCBP, PLA2G4E-AS1, IRF3, AC015813.1, INO80, CDK5RAP1, ZGRF1, PCIF1, NUF2, SATB2, EZH1, RNU6-433P, SCAMP1-AS1, PAX3, PURB, LZTS3, CLIP4, AL133481.1, VSIR, NEDD1, ATG2A, ENSG00000267174, ZNF473, BAD,
DCAF11, ANKRD34C-AS1, LAYN, CYFIP1, SET, LMF2, INHBE, ATG12, ENSG00000206120, GLTP, TIMP2, CDK9, PIGBOS1, DHDDS, AC008608.2, ARID1A, PNRC2, SLCO2B1, SLC7A6, ENSG00000225969, CCDC71L, MEA1, CLDND1, SYNDIG1L, ENSG00000214265,
RBM34, UBXN11, GSK3B-DT, ATG4C, ENSG00000249421, ANKEF1, PRSS48, NME6, CDK11B, ABHD10, SHMT2, EXOC1, MCM4, MAPK1, ARAP1, RNF44, TTLL11, CNP, SLC39A14, ENSG00000250282, SLC25A51, ENSG00000260565, EIF4G1, STK4-DT, SLC35D2,
RARG, MARCHF7, NOL9, PTPRK, MRNIP-DT, ENSG00000267036, TMED10, ENSG00000212127, ENSG00000279161, IGBP1, PPIP5K2, AL645608.1, NCBP1, ABCA17P, POLR1E, SNHG11, OTUD7B, MAP4, ARFGEF2, SLC8B1, ENSG00000248821, ZNHIT1, MTIF2, RGS3, LINC02981,
RAD23A, TFRC, E2F3, BAIAP2-DT, PRDX5, NADK2, STK33, ENSG00000182621, ARID5B, ANKRD20A3P, ERCC5, PRKAB1-AS1, RHOG, BMPR2, ENSG00000282870, IQCH, AP003392.4, PHKB, USP10, ALDH1A2, PMS1, ATOH8, SLC22A23, CHAF1B, PGAM5,
MIR3913-1, COG6, DGKD, EPB41L2, H2AC21, PHACTR2, WDR74, NEIL1, RUNDC3A, AL732314.6, PPIL3, TMEM165, RNA5SP283, TMEM9B, MORN1, STPG1, HAGH, CAPS2, TP53, CWF19L1, AP000879.2, LARP7, AC134772.1, GEMIN8, ENSG00000259132,
ZNF419, SIMC1, GNPDA2, KANSL2, TNFRSF10A, IFTAP, H6PD, DMRT2, ENSG00000223935, MIR933, RNU1-38P, KHK, A2M, ZNF655, CEP290, ENSG00000214900, MZF1, ZMIZ1-AS1, ANKRD63, FBXL17, RPL39, LOC105372705, NINJ1, ENTPD3-AS1, ADAM28,
LOC124902453, AAAS, AC068418.1, RNA5SP237, WNT11, SLC7A5, PCDHB13, CPT1C, LRRC8D, ENTPD4, H2BC21, HECW2, ASPDH, TSTD3, MAPK14, SLC25A36, HDLBP, KCNS2, SH3BP1, AL023806.1, UBE2V1P4, BBS12, DYRK2, FOXRED2, TMEM14B,
ZNF165, MKRN2, SMARCD2, WSB2, PPP1R14B-AS1, NUMA1, EEF2K, AC131009.2, DNAJC2, PPM1K, CSTPP1, YRDC, ODC1, TIMM44, AC008750.5, PPP1R1B, PPP2R1A, LRRC27, EIF2B4, NCAPH2, ENSG00000273796, ENSG00000277602, IQCE, PARP1, ZNRF3,
ENSG00000280987, SLC9A1, WDR24, HMMR, ACSL3, FOXP1, TRIB2, EHD4, FGGY, CFAP97, LINC01143, DMTN, STAT5B, STKLD1, ENSG00000249378, VRK2, CDIN1, ZNF609, TRPV3, FAM174A, WDR44, LINC02175, COX4I1, MAP3K8, AL390294.1,
METTL13, MRPL49, CHST10, TMBIM1, TMEM131, MIR4437, KIF5A, MIR6853, UICLM, MAPKAPK3, MIR4458HG, PRELID1, STEAP2-AS1, AP4E1, UBE2Q2P1, ZNF491, SLC12A9-AS1, RBMX, LINC01409, PTER, CSTF2, DDX60L, TNK2, ZNF672, ENSG00000279009,
AL023881.1, CDK5RAP3, USF2, ANAPC2, ANKMY2, MIR3613, ENSG00000228839, SERPINB1, CDK18, SOCS3, ENSG00000164053, ENSG00000272438, ZNF317, F10, ZNF529, SNHG25, ENSG00000278144, DENND10, CDIPTOSP, SRP68, YARS1, SLC35A1, CPED1, WDR41, EXOSC3,
TULP3, SAXO4, TUFM, RAD9A, GTPBP8, GARIN2, TP53BP1, N4BP2, MIR5091, ENSG00000273084, ZNF563, ENSG00000235010, SRSF5, HERC2P2, ENSG00000205534, DERL2, SYT7, DNAH12, SPIN2B, HMGN3, C8orf33, WASH3P, ULK3, LOC105377329, PSMA1,
RAD51C, GLI4, CHRNA7, RAB4A, LINC00652, LIMK2, TOX3, RFWD3, PAM, POLR2J3-UPK3BL2, DNAJC6, ENSG00000232104, CD8A, NLN, USE1, ZNF345, ZDHHC23, ENSG00000264538, FAM187A, SLC9A6, OBI1, PAFAH2, EGLN3, RIGI, ZSCAN5A-AS1,
TNKS, ZDHHC4, Z97205.1, EMC1-AS1, NAALAD2, ENSG00000226200, AL138831.1, PAQR9, DLL3, TMEM144, ZNF292, NXT2, PABPC4, RDM1P5, HINT2, POP4, ENSG00000272523, SEMA6C, ENSG00000281501, FSTL3, CMTR2, BRSK2, PCAT7, PCGF5, PPP1R37,
ENSG00000272752, AC011815.1, IFT46, ZNF805, SOX5, ATPAF1, CBLN2, DGKE, NDUFC2, ENSG00000283635, DCAF6, ENSG00000204121, AGO2, MRPL36, C3orf52, LOC105371083, CNTROB, NANOS1, SLC25A37, USP13, TYW1, PLK3, CFI, BNIP3, YIPF7,
ABHD12, CACNA1A, PSMD9, IMPA2, BCL2L2-PABPN1, CHRNA4, AL162311.3, ENSG00000280607, CYP2J2, ERBB3, SMIM15, CTDP1, STIM2, RAB7A, DECR2, AC013394.1, STAG3L5P, RPAP2, HNF1A-AS1, HIGD2A, SNTG1, AL691482.3, ENSG00000277511, WDR54, TMEM187,
ENSG00000228903, AL359878.1, ZNF528-AS1, PIAS4, AC027644.3, PCSK9, LINC00886, BLOC1S5, S100A10, H1-9P, SNAPC5, H2BC7, NDUFB7, DTWD1, CSNK1A1, MUC1, SMLR1, CRIM1, ATP5MC3, ATF3, ZGPAT, WDR11, RHOC, GAS2L3, CLCN3,
ENSG00000203761, TEX48, PRRC2C, TNFAIP3, METAP1, MAPDA, TOMM22, LCOR, MUS81, HNRNPF, SLC35F6, HSD3B7, PGLS, PPP1R8, FBLN2, RPS14, CAMKK2, NAPG, FOXP4, HRH3, TSPAN19, PMAIP1, SACK1D, ENSG00000236269, EEF1A2,
PARP10, SLC18B1, ENSG00000151327, LINC01558, FBXL14, ENSG00000225727, DHODH, GPX3, SNORD61, OFD1P17, AC092171.4, GLB1L, ENSG00000218617, ENSG00000236021, NUDT16, EEF1AKMT3, ZNF107, LCDR, THBS4, FILIP1L, GRIA2, CCNYL1, MAML3, LBX2, HPS4,
NSUN3, ENSG00000271200, ABITRAM, RNU7-160P, RPL41, TMEM254, LINC02008, TBC1D25, DENND1B, SAT1, NAGK, CHMP7, LINC01091, STRADA, AC008734.2, PPARGC1A, PA2G4, ATIC, HCCS, ENSG00000260475, RPL21P21, UPP2, ENSG00000272172, SVBP, LAP3,
ZNF468, DHRS2, PFDN5, ATP6V1G1, SPATA17, ENSG00000254678, ENSG00000249141, PTPN4, MIR4757, CEP170, RNF38, TMEM82, CBX1, EXD2, SMAD2, DCTD, CYC1, ROBO3, TRAF2, AC015912.3, MXI1, ENSG00000264668, PLEKHB2, AL358933.1, ZMYND8,
ZC3H11A, PSMD14-DT, QARS1, CYP17A1-AS1, ZCCHC8, HLCS-AS1, LINC01829, ACADS, ZNF845, SPATA4, HINT3, LINC01970, PGPEP1L, UBE4A, MIS18BP1, AP5S1, RAG1, FIS1, COX5A, PRKCG, BCL3, IPO13, PPARD, NME4, GUCY1A2,
DRC8, RAP2B, IGF2-AS, MIR7973-1, ENSG00000267530, WDR83OS, STAU2, ABCA3, GIT2, MOV10, RNU6-1025P, ENSG00000266441, ENSG00000233780, SLC23A2, HIST1H3B, TXNDC12, SERPINE2, GNB4, SUPT3H, NEK11, PPP1R3E, SAAL1, ENSG00000256826, AC034102.3, TBPL1,
IPO9-AS1, ZNF398, FERMT2, MEF2A, WEE1, ENSG00000257818, PRUNE1, PLAG1, ENSG00000267699, DYNLL1, NOP2, PHTF1, SLU7, AKAP19, MRPL58, APOE, LUC7L, RAB11FIP4, ENSG00000262587, ENSG00000253695, KCTD7, MRPS34, DAB1, CHERP, SMAP2,
ENSG00000196096, ITGAL, CASP8AP2, MYADM, CDC14B, TIMM17A, ENSG00000220804, VDAC1, WDR62, DUSP6, DENR, LTV1, AC005920.1, MIA3, KIAA0232, XRN2, SNX16, ALG2, NREP, C19orf67, SLX9, B4GALNT1, AC090607.5, ZDHHC16, WDR59,
ZBTB26, DNASE1, GHRHR, ENSG00000228015, RNASEH1, LRRC37B, SSTR5-AS1, AFMID, PPP1R3G, ELP2, ENSG00000245526, PRNP, NAMPT, TIMM23B, ODAM, ENSG00000225173, PNCK, PPIH, SPRY4, PI4KAP1, MEX3C, ENSG00000248461, SFMBT2, RB1-DT, PALM,
ZFP36L1, ALG10B, TASP1, EML3, CDC7, KMT2C, RWDD3-DT, ZCWPW2, SUCLA2-AS1, ENSG00000256566, SMAD6, SEC22C, ANKRD19P, ATF7IP, ATP4A, DCXR, ANKRD11, CCNJL, BRI3, CCNI, NRSN2-AS1, LOC124902769, ZNF277, NUDCD3, LOC124903567,
TMOD1, COG8, DNAJB4, SMIM12, ABLIM3, WASF2, CAPRIN2, AL360012.1, ZMYM6, KLLN, ENSG00000264443, SERINC5, IRF2-DT, CALM3, LINC00574, LOC124909425, IRF2, BPIFB2, SPHK2, LOC101929270, TGFBR1, ING1, ACSF3, MICU3, PITX3,
NSD3, ESAM-AS1, PSMC6, AASDH, ABCC3, PUS10, HADHA, CRTAP, NCK1-DT, NETO2, SPEF2, AFG3L2, SLC22A5, SF3B4, PCID2, TMEM69, NDUFA6, GRN, TUBGCP5, TMEM218, ABCB7, PCNX4-DT, TTYH1, HIBCH, HLF,
PSMD12, RNF215, MYO1F, ASPNAT, CEP135, P2RX4, TNNC2, TUBG1, ENSG00000268858, CFD, TICAM1, GTF2B, VPS29, UBXN2B, PLPP1, MIR22HG, ENSG00000259349, GNE, TMEM222, PLAGL2, STOML2, ZNF322, ICAM4-AS1, ENSG00000258017, CCDC88C-DT,
MCM3, FRMD3-AS1, LINC02458, PPIL4, GSK3B, RNASE11, TADA2A, DHRS1, DEPDC4, AL121906.1, CH25H, PPL, SUPT7L, LINC02800, SEPTIN1, CCDC107, CHMP4C, BCL2L12, LINC01124, PIP4K2B, PLEKHM3, GPNMB, ANKRD65, ENSG00000233396, TMEM259,
ANKHD1, HIF1A, RNU4ATAC, ITPKA, CDH15, TMEM140, SLIT3, PRKAB2, ENSG00000280303, AC093152.1, WEE2-AS1, SYNE1, PSMD6, TMEM53, RNF157-AS1, AC068389.2, CRYBG1, IL6, ENSG00000231991, STEEP1, HTRA2, TM4SF1, KCNJ11, DCAF17, TMEM107,
ECE1, ENSG00000260493, ENSG00000272081, RBM12B, ZNF343, MAST1, OXR1, AC118754.2, TINAGL1, RFX3, LOC100996437, ENSG00000273155, DLG1, LRP5, ACSM1, ENSG00000213999, AC108751.4, FAM184A, NNT, ENSG00000251298, AFF4, NLRC4, IL6ST, TRMT10A, KCNK4-CATSPERZ,
PIDD1, WDR18, SNX17, SCAND3, AGPAT1, FGD5-AS1, GMNN, SPRY1, MCM8-AS1, RAB20, SNX9, SNAPC3, ENSG00000273004, CYP4F36P, TIGD6, ITGA7, ERCC3, ETFDH, PLPBP, BBX, RPL24P5, KCTD20, LINC02453, CRYM, UQCC5,
PISD, DNAH10, ENSG00000230555, ZNF148, BMS1, RNU6-1309P, GRIPAP1, TIGD5, PTCH1, SNORA21, INTS13, ASB13, HNRNPC, NDUFV1, AL162595.2, ZNF597, ENSG00000224032, RPL9, PBX3, ELOA, AC090844.2, ALG14, PSMF1, LINGO1, ZSWIM7,
AP001160.3, ENSG00000262660, KIF2A, ENSG00000238132, GTPBP3, FDXR, ARRDC4, ENSG00000283151, TRIM13, CPSF4, ZFAND1, FNDC3B, SELENOS, MAPK9-DT, ENSG00000229539, FKBPL, ENSG00000267653, AC073842.1, PLD1, IFT57, GTPBP1, FTH1, GOLGA1, ZNF512B, GMCL1,
TMEM64, FBXO24, LINC00467, ZNF503-AS1, BRIX1, AL513211.1, USP38-DT, MAPK6, CTNNA1, HDAC2, ENSG00000283208, NOLC1, PGCKA1, LARGE1, SPATA7, GNAI2, UXT, TOGARAM1, ELMO2, ENSG00000283528, LGALS3BP, C2orf78, DHX30, NIPA1, VPS52,
P2RX6, LPCAT4, BCL9L, SLC29A1, TNFSF12-TNFSF13, MTF1, ITGB3BP, ZKSCAN2, AC021016.3, RPP25L, HS1BP3, COA1, YTHDF1, LINC01012, GPD1L, RDH14, SARDH, RPH3A, AQP10, LINC02733, TBX3, EFNA3, IGDCC4, AC110285.6, ZC3HC1,
GNB2, RTCA, SLC25A18, CRKL, PTK7, AC093904.1, STK17B, RAB35-AS1, MRPL34, HNRNPAB, SLC35G1, MYO1E, COIL, CWC27, SLC39A1, SPOCK2, ENSG00000276185, CFAP65-AS1, ZNF778, ZNF232-AS1, LSP1P4, ITGA5, NOP9, MCM10, TFAM,
SLCO4A1, TRIM69, MEST, ENSG00000254635, IFRD1, AP003068.1, HROB, RETSAT, ZNF714, PDE4C, PEPD, UBE2Q2P13, ANTKMT, BZW1, LONRF3, RNVU1-19, RIF1, SLC26A2, IPO9, ENSG00000274798, B2M, IRAK2, WDR76, ZBTB24, REXO4,
RUSC1, LINC02028, PDE2A-AS1, NT5DC2, RNF123, LUC7L3, AC002310.2, ENSG00000256500, MIR5696, PBX1, FIP1L1, SEMA6B, POPDC1, AC009961.1, PEX26, RABGEF1, ENSG00000159239, KLK6, AC026803.2, SRBD1, ENSG00000224157, RAB3C, NDUFB10, MAB21L3, ENSG00000258256,
NOP14, ENSG00000257830, TXNRD1, AIRIM, LOC124903629, USP47, VAT1, RAB18, PLAT, AC090360.1, IPO11, OAZ1, ERC1, CYB5D2, TRNP1, P2RY2, EXD3, HIF1AN, RANBP10, GAD1, ENSG00000111850, ZSWIM4, HPD, AC091133.3, PTPN21,
RGMB, NHERF2, BUD13, RPL7L1, CSNK2A1, TPPP, PAFAH1B1, MPHOSPH6, MINCR, WDR81, GSPT1, GLCCI1, RND1, CRACR2B, KCTD3, TRAF7, KIAA0753, ZC3H7B, SDK1, TAB3, PATL2, MARCHF6-DT, LOC101927344, SNORA13, SAMD13,
HERC1, POMT1, UEVLD, AHSA2P, PCDH9, FKTN, ENSG00000228616, USHBP1, ACTN1, UBAP2, ZNF592, ENSG00000226853, TIMM8A, TFPI, ENSG00000272772, ENSG00000233008, PLIN4, TERLR1, COL6A1, SOX6, ST3GAL6, TENT2, KNTC1, KIAA0319L, MAK16,
NDUFA11, ENSG00000260018, GLOD4, IRAK1BP1, KANSL3, AL031848.2, AC002470.1, MIR125A, GPATCH11, RBM12B-DT, THRB, HECTD3, ENSG00000260093, CRIP1, SYT8, GAP43, RAPGEF6, POLR1C, RPS27A, IFT140, LINC00620, PCBP2, PRR15, UTP3, PIERCE1,
GALNT4, DNAAF3, TCEA2, AC107884.2, TUBB3, ENSG00000283430, MBTPS2, MIS18A, ENSG00000269303, LRRFIP1, ENSG00000270504, CLDN1, ENSG00000254854, ENSG00000272524, RANBP2, RFX5-AS1, ENSG00000279546, THADA, PSME3, PPA2, CD83, PXDC1, ENSG00000272869, NFKB2, SLC52A2,
LOC124900192, ABCE1, CENPE, GUSBP1, ABHD3, POLR3E, CIAPIN1, SLC7A6OS, DUSP1, ENSG00000259171, TNFRSF10C, CLIC4, PCSK1, MPHOSPH8, FN3KRP, ASB15-AS1, ERMARD, PPP5D1P, RBM26-AS1, DGKA, ZNF417, PRRC2A, ENSG00000233038, MVP, KIF16B,
CDYL2, DST, GFPT1, SETMAR, IFT54, SRSF2, UTRN, C17orf58, ZNF626, HAPLN1, TDG, FZD4-DT, ENSG00000269476, NUS1, FTSJ1, RPL7, AC074032.1, CD63, GPR160, UBAC2-AS1, AL359397.1, CEBPB, AKAIN1, TTLL4, PER3,
SUCLA2, AC018553.2, CLGN, SRXN1, AGMAT, STAP2, RPL36A-HNRNPH2, ESAM, ZNF358, NECTIN1, ABHD4, NOC4L, STX6, ADORA2A, ENSG00000275646, POLA2, VPS16, ABCA11P, FAM81A, ATP5MF-PTCD1, PSTK, POLE2, TACC2, DDX1, KMT2A,
TCF7L2, TRIM36, AD000671.3, ZBTB20, TSPAN3, NEDD4, NHLRC2, ENSG00000197943, EXOC3L2, BTRC, DDIT4, GJB1, ENSG00000228288, AC091062.1, TESK2, SCGN, RGN, EPS8L3, H4C12, MRPS27, AL627230.4, TRNT1, DTD1, ENSG00000267321, MIR762,
ENSG00000258982, AC126763.1, ENSG00000181741, LOC105372988, IVD, PLXNC1, FAM174A-DT, PRKD1, ENSG00000267416, TMEM135, ELP5, CENPS-CORT, LINC03009, NUDC, SERPINA11, ENSG00000273734, H1-2, ATP7B, SLC19A2, RNVU1-6, ZNF280A, ABCC4, AC074286.1, TTLL5, CMBL,
CIB2, ENSG00000279063, MED8, PGK1, CDK6-AS1, NUDT21, SLC27A1, FECH, SLC19A3, ENSG00000274322, ST7-OT4, KCNQ2, RER1, CACTIN-AS1, NEU1, ENSG00000188002, ENSG00000237601, EEF1E1, CHD2, TDRKH-AS1, HEXIM2, AC083900.1, CHRD, SLC25A5, COX17,
GLIPR1L1, KIF13A, FCGRT, AL009181.1, HSPBAP1, KIAA1958, XRCC3, ZNF74, LINC01569, OXTR, EHBP1, SH3RF1, PYCR2, ELOB, ERCC6L2, AC005332.4, AC092468.1, FTL, ZC3H4, FSD1, RAB11FIP5, ATP6V1G2, ENSG00000275198, VTRNA1-3, RCOR3,
AC020659.2, GGACT, ZNF689, CDS2, HDGF, TAF7, ESYT1, ARSB, CLMN, MITD1, SLC5A3, CFDP1, ENSG00000260219, PLAA, SHQ1, AGRN, AC096920.1, KDM5D, GLIS2, ENSG00000262879, MTBP, CATSPERZ, CDC42, MIMS2, TCEA1,
DYNLT2B, BRD8, MIS12, SMAP1, LIN9, TULP4, PHKA1, SMAD3, CBFA2T2, ENSG00000229766, CRADD, BLACAT1, ZNF767P, PTPN1, TEX10, MT1E, EML5, DERA, IRF9, NANS, FXN, SPHK1, ALG12, GLRX5, LINC01484,
ENSG00000253603, ENSG00000271335, FBXO25, PIGT, HERC3, ENSG00000267552, CUL3, USP28, EPOR, STIM1-AS1, CCDC170, ELAPOR1, MTRFR, ELOVL3, RALGAPA1, GBP2, IFT38, MAPK8IP2, MIR4466, IL32, HLA-C, ZNF569, P3H2-AS1, PDS5B, ARL5B,
CPPED1, LDLRAD4, AL451085.1, UBE2D2, C15orf40, H3C10, AL356310.1, PGGT1B, PDXK, CFAP53, TRA2A, CERS2, HEBP1, ANKRD39, FADS1, AC012313.7, AC048341.2, ENSG00000271741, CEP43, CCNG1, ENSG00000246889, PGLS-DT, DDX59, RN7SKP130, PSMB5,
ENSG00000253882, CFAP90, CEP55, ENSG00000259867, CAPNS1, ENSG00000259753, PET117, MKLN1-AS, PRSS47P, PRICKLE3, FRRS1, UNKL, ENSG00000273596, SMS, AKT2, PPP3CB-AS1, SYTL2, SLC33A1, CAP2, DCUN1D1, KLHDC3, GAS2, ZNF235, MRPS18A, GIPC2,
LDB1, JADE2, ENSG00000233108, MMEL1-AS1, ENSG00000259235, PHYKPL, DSCR9, DERL1, TMEM121, MRPL44, Telomerase-vert, SNORD59A, ENSG00000269107, AP001178.1, ENSG00000283321, MAFK, ELMOD3, USH1G, TSC1, LOC105376944, POGK, GUSB, SNTB2, MAP7D1, KCNH5,
DEGS1, ENSG00000249740, LHFPL5, PTP4A2, EIF4EBP2, ACIN1, SFT2D1, NVL, KDM4A, ENSG00000272410, AL157904.1, ENSG00000249661, ADRA2A, B4GALT7, MIR3143, MSH5-SAPCD1, ATP6V1B2, KIRREL3, ATG16L1, KCTD9, ENSG00000004866, DDHD2, STARD13, FOXJ2, APH1A,
FAM117A, MICAL3, MSH5, EBLN3P, CD109, COPS5, PCNP, C17orf100, TLK2, EIF4E2, ZNF436-AS1, RETREG3, RPL37A, ARL6IP5, SACM1L, ELF2, AJ003147.2, CREG1, NEIL3, IGHMBP2, LOC124902596, RDH10, TOR1A, KLF3, CORO7,
RNVU1-4, NASP, MATR3, RGS11, POLR2D, RNU6-9, AL358472.4, STARD3, CHROMR, PAQR4, TXNIP, ENSG00000225046, NDUFA12, CCDC88B, CABLES2, ENSG00000280571, SDC4, ACTN1-DT, CETN3, MALT1, AHDC1, TMEM170B, EXOSC5, FBLL1, RPL4P6,
FMNL3, GPR37L1, CHCHD7, MOK, CEP95, ENSG00000255236, RXFP3, APAF1, PTPN2, USP39, DDX39A, RHOBTB2-AS1, TLE2, FHL1P1, NEURL3, SIRPA, B4GAT1-DT, SAXO5, CNIH2, SETD6, GLS2, ARHGEF25, ADHFE1, UPF3B, SEC13,
PAFAH1B3, RASL11A, LRRC1, LLGL2, USP45, OTULIN-DT, ENSG00000231793, COX10, SUCLG2, AC008434.1, EBPL, ENSG00000267179, RESP18, CCDC61, RAP1B, ENSG00000226445, ENSG00000253535, SORT1, ENSG00000256966, TXNDC17, NDFIP2, IFRD2, AC079447.1, TUT7, MZT2B,
PMEL, CFL1P1, FAH, MALAT1, BATF2, PPP4R2, FAM110A, CRIPT, ENSG00000178636, SALL2, MCAT, ADGB, SLC9D1, RNU6-599P, GABPA, FIBCD1, SH3YL1, RNVU1-3, ATP6V0D1, LNX1, APP, LRRFIP2, SLC22A17, SSNA1, EHHADH,
CRYZ, RHOF, RIOK3, ZNF565, TIA1, PTEN, ARL14EP, DNAL4, PRRT3-AS1, ENSG00000271040, EPHA2, COPS8, NEMF, ZNF782, ACAD8, ZFYVE9, GGCX, RERG, AC005696.1, AL513165.1, PIKFYVE, SMO, TERC, ARHGAP40, NOL4L,
GEMIN7, TCAF1, IWS1, EIF3J-DT, SCPEP1, HAAO, C10orf88, COX14, FARSB, GNPAT, ENSG00000260669, ALG5, KRT10-AS1, BCL7B, AATBC, LOC101929657, CDC23, NME1, SOS2, BLOC1S3, SRPRB, ENSG00000269755, NTAN1, STXBP1, AK3,
KIAA0513, PEX2, KMT2D, SH2B2, CEP19, PPAN-P2RY11, ENSG00000260000, AC093503.1, MRPL15, ENSG00000242242, RFT1, PARP12, COX10-DT, JPX, PINX1, AC009812.1, MACF1, ITGA3, HSP90AA1, ZG16B, NDUFC2-KCTD14, PCTP, APOC2, ENSG00000159216, ZNF606-AS1,
CCDC83, PPHLN1, FOXA2, SLC46A1, CDC42EP3, DPP3, ENSG00000258325, ALKBH7, SLC10A7, ATP13A4, COPA, CCT6B, PSMC5, TECPR2, FRAT1, POLA1, TWSG1, GCHFR, TXLNA, ENSG00000231113, IL1RAP, PHF8, MRM3, DMKN, CAND1,
SLC25A32, EFCAB10, ITK, ZNF780B, C5orf63, ROM1, NUBPL, ENSG00000264148, TSEN34, LINC01703, TRIM16, MAIP1, ERCC4, SRP9, FAM162A, ENSG00000255864, LOXL1-AS1, GRPEL2, SLC71A1, AKAP10, CSNK1G2, COL19A1, ATAD2B, CHDH, LYRM4,
ZNF692, SUCLG2-DT, KANSL1, AC015849.2, RPS6KL1, SCRN2, WDR89, RPN1, WNT1, ENSG00000238290, TMEM179, AL365356.4, MAP4K3, TXNDC16, AC021242.3, ENTPD6, HFE, RANBP9, FAM168B, POLD4, FKBP10, WDR11-DT, LINC01126, SELENOP, PDE7A,
EMSY, CIDEC, UGT2B10, FBXL20, ANKRD12, METTL6, ENSG00000144455, AC087752.3, CEP112, SLC36A4, MSMO1, TEX14, TBC1D32, NIPBL, RIC8A, SAT1-DT, TUBA1B, VPS11, PLEKHF2, SERPINI1, MTERF2, KDM3A, SDAD1, RNF213, HMGA1,
CFAP20, OMA1, MRPS31P5, MAPK8IP3, CIZ1, C3, LINC01549, PLEKHM1P1, MIR5588, RPL23A, ENSG00000272647, COQ10B, FBXW8, ITPR2, BAZ1A, BCAR1, ENPP3, ENSG00000278952, TNFSF4, FAM216A, B3GALT9, PPP2CA, GGNBP2, LMTK2, SERPINA1,
CDC42BPA, ARHGAP21, BBS4, ADA, ENSG00000223398, FAM131C, Z95114.4, TRAPPC6B, PLCXD1, METAP1D, IL10RB, MAD2L2, ENSG00000283196, SHOC2, NEGR1, KLC1, EPHX2, YIPF6, AC108134.2, RFX2, AL360182.2, RAB3GAP2, NFE2L1, CNN1, EIF1AD,
ZSWIM3, NME2, EIF2AK4, SGCE, DNAAF5, ENSG00000267185, NPRL3, RPRD1A, GALK1, SAXO6, TRGV4, BBS9, NRP1, IGLV6-57, STAM2, HERPUD1, ENSG00000204060, AC016876.3, ATRAID, TIPARP, NUP153, DIDO1, EEFSEC, ENSG00000186184, PMS2P4,
RNA5SP155, SDHAP2, IL12A, PCK1, ZNF487, HMGN4, ORMDL1, CDKL1, SOS1, AC104123.1, MRPL1, LINC00543, LUZP1, THAP4, DPY19L1, ENSG00000186448, NRAV, FAU, GTF2H1, ABCB6, NFIC, PDZD7, ATP5MK, TMC7, ENSG00000256646,
ANKRD16, ERVK3-1, MIR3936HG, ENSG00000266929, LMF1, ENSG00000228265, TBC1D5, SMG8, MAF1, POLG2, ENSG00000279613, ENSG00000234928, ACOT9, ENSG00000188185, NOXA1, TSEN15, AL359317.1, LINC01359, ENC1, ANGPTL4, QKI, VWA8-AS1, MAGI1, SFSWAP, ENSG00000279048,
TLCD2

Factor: ZNF48 (zinc finger protein 48)
